Organism: Homo sapiens
Source: MSigDB 2026.2.Hs, GO biological process

Members (17):
ADORA1, ADRB1, ADRB2, ADRB3, AGTR2, BMPR2, GPR37L1, KL, MIR17, MRGPRD, NPPA, NPPB, NTSR1, SOD2, TAC1, TAC4, TNF

Gene set: GOBP_NEGATIVE_REGULATION_OF_SYSTEMIC_ARTERIAL_BLOOD_PRESSURE
negative regulation of systemic arterial blood pressure
Exact source: GO:0003085
